# deoxyribonuclease activity

Organism: Mus musculus
Source: miEAA, miRPathDB GO Molecular function mature

microRNAs (3):
- mmu-miR-206-3p
- mmu-miR-222-3p
- mmu-miR-1a-3p
